# GOBP_GLIAL_CELL_DERIVED_NEUROTROPHIC_FACTOR_RECEPTOR_SIGNALING_PATHWAY

Organism: Mus musculus
Source: MSigDB 2026.2.Mm, GO biological process

glial cell-derived neurotrophic factor receptor signaling pathway

Members (16):
Gfra2, Nrtn, Ret, Gfra4, Gfral, Gdf15, Atf4, Mmp14, Gfra3, Sulf2, Gdnf, Gfra1, Artn, Pspn, Sulf1, Ddit3

Exact source: GO:0035860
